# GOBP_REGULATION_OF_NEUROBLAST_PROLIFERATION

Organism: Mus musculus
Source: MSigDB 2026.2.Mm, GO biological process

regulation of neuroblast proliferation

Members (40):
- Vegfc (vascular endothelial growth factor C)
- Pax6 (paired box 6)
- Bex1 (brain expressed X-linked 1)
- Disc1 (disrupted in schizophrenia 1)
- Trp53 (transformation related protein 53)
- Tafa1 (TAFA chemokine like family member 1)
- Smo (smoothened, frizzled class receptor)
- Ptn (pleiotrophin)
- Prl2c2 (prolactin family 2, subfamily c, member 2)
- Foxg1 (forkhead box G1)
- Dmrta2 (doublesex and mab-3 related transcription factor like family A2)
- Cx3cr1 (C-X3-C motif chemokine receptor 1)
- Notch1 (notch 1)
- Bdnf (brain derived neurotrophic factor)
- Sox2 (SRY (sex determining region Y)-box 2)
- Mapk8 (mitogen-activated protein kinase 8)
- Kctd11 (potassium channel tetramerisation domain containing 11)
- Ctnna1 (catenin alpha 1)
- Vax1 (ventral anterior homeobox 1)
- Shh (sonic hedgehog signaling molecule)
- Ctnnb1 (catenin beta 1)
- Otp (orthopedia homeobox)
- Six3 (sine oculis-related homeobox 3)
- Vegfa (vascular endothelial growth factor A)
- Cd24a (CD24a antigen)
- Smarcd3 (SWI/SNF related BAF chromatin remodeling complex subunit D3)
- Kdm1a (lysine (K)-specific demethylase 1A)
- Sox10 (SRY (sex determining region Y)-box 10)
- Zfp335 (zinc finger protein 335)
- Hif1a (hypoxia inducible factor 1, alpha subunit)
- Nf1 (neurofibromin 1)
- Dct (dopachrome tautomerase)
- Lrrk2 (leucine-rich repeat kinase 2)
- Tgfb1 (transforming growth factor, beta 1)
- Cx3cl1 (C-X3-C motif chemokine ligand 1)
- Drd2 (dopamine receptor D2)
- Fzd3 (frizzled class receptor 3)
- Gli3 (GLI-Kruppel family member GLI3)
- Aspm (abnormal spindle microtubule assembly)
- Wdr62 (WD repeat domain 62)

Exact source: GO:1902692
